# FRS2-mediated cascade

Organism: Homo sapiens
Source: Harmonizome dataset Reactome Pathways 2014
Set type: pathway

Genes (44):
FGF9, FGF1, FGFR2, FGF23, FGF22, FGFR3, JAK1, FGF3, FGF2, IL6R, KL, FRS3, RAF1, FGF20, FGF17, YWHAB, IL6ST, FGFR4, FGF18, MAP2K1, KRAS, MAPK3, FRS2, IL6, FGF10,
FGF7, GRB2, PTPN11, NRAS, TYK2, FGF5, FGF4, FGF16, FGF19, HRAS, FGFR1, MAP2K2, FGF6, CDK1, JAK2, SOS1, FGF8, MAPK1, KLB
